Transcription factor: ZIC1 (Zic family zinc finger 1)
Species: Homo sapiens
Database: ChEA3, Enrichr query co-occurrence library
Content: the 300 genes that most often appear with the factor in gene lists submitted for enrichment analysis

Co-occurring genes (297):
ZIC4, ZIC2, NR2F2, SOX2, EGR1, SOX9, NR2F1, LPAR1, PAX6, SOX11, EBF1, MEIS2, ID4, EBF3, FOS, IGFBP5, MEIS1, NFIB, CXXC1, OTX2, ENPP2, ZIC3, PTN, FOXG1, SLIT2,
SFRP2, CACNA1A, NRN1, PITX2, NR4A2, PXDN, PLPPR3, COL1A2, PRRX1, TBX15, BHLHE40, GJA1, PTP4A3, KLF4, DCN, OSER1, MAFB, PAX3, SGK1, THBS1, EBF2, TFAP2A, TCF7L2, IGFBP2, EGR2,
IGFBP3, NTRK2, DLEC1, EPHA4, LHX2, POU3F2, NFIA, CDH11, CCN2, EN1, NEUROD1, TINAGL1, SHOX2, PDGFRA, DLK1, FOXC1, COL3A1, MSX1, ZFHX4, STMN2, EMX2, DDIT4, MEF2C, CYP1B1, GATA3,
WNT5A, BCL11A, PLPP3, DDR2, SULF1, SFRP1, COL1A1, EPHA3, IRX3, LOXL2, PTX3, IGF2, TGFBI, EFEMP1, FLRT2, LEF1, DUSP6, SERPINB8, COL4A1, TNC, COL4A2, VCAN, FGFR1, ZIC5, FBN2,
CXCL12, CBLN1, MAF, ADAMTS1, MECOM, SLC6A2, DLX1, IRX2, TFAP2B, LHX9, NCOA3, DUSP12, ELAVL2, ZFHX3, ETV1, ZEB2, ISL1, SERPINE2, RGS4, PROX1, SLC7A11, CADM1, SYT1, ID2, POU3F3,
CDH2, PCDH7, BDNF, TWIST1, BMP7, CYP26B1, CADPS2, MLF2, FST, ID3, GAP43, ONECUT2, ADAM12, EGR3, PENK, COL11A1, EN2, AURKB, MEST, LRIG1, MRTFA, EDNRB, PLXNA1, CXCL10, EPAS1,
VIM, GAD1, GFRA1, DACH1, PCDH8, EFNA5, NNAT, SALL1, SP8, LHX1, FOXD1, NREP, DCLK1, SPOCK1, RGS2, IRX1, LHFPL3, ZBTB16, CCND2, NFIX, FRZB, NEFM, MGP, COL12A1, NPRL3,
RUNX1T1, MN1, TENM4, EFNB2, DNER, FAT4, CCN1, ACKR3, RELN, POLR2D, FN1, GBX2, SIX1, TGFB2, CCL2, SEMA3C, CLU, THBS2, CXCR4, DLX2, CLDN11, LGALSL, CDH19, NEFL, LPL,
TAC1, PDZRN3, FABP7, INHBA, PCDH17, BASP1, TRPS1, NELL2, TBR1, IGFBP4, SCG2, RFX4, HEY2, OTX1, KCNMA1, ATF3, BMP4, GRIA2, EPHA7, CPE, POU4F1, ESRRG, NTM, CRYAB, EOMES,
PIK3R1, ENC1, TFAP2C, GPM6A, CRABP1, GLI3, APOD, SERPINF1, SPARCL1, MSX2, VCAM1, FZD1, NPTX2, TENM2, SPARC, BCL6, PTPRD, ASCL1, RBFOX1, NR4A1, SATB2, JUN, PTPRZ1, ACTA2, INA,
SOX6, NCAM1, THY1, AKAP12, NPPC, FBN1, CP, FLT1, FZD9, APOE, SOX1, GRIK5, HEY1, IRX5, CDKN1A, ADM, SEMA5A, ATP1A2, OLFM1, PCDH10, HOOK2, CDH13, NTN1, POSTN, FGFR2,
HTRA1, BHLHE22, TXNIP, TIMP3, COL5A1, ROBO1, PTGDS, LUM, COLEC12, PCDHB16, ALDH1A2, DPYSL2, NR2E1, CDH6, SEMA6A, ARID4A, BCL11B, HHAT, CRMP1, COL5A2, PRDM1, DSP
